# Cardiovascular Abnormalities

Organism: Homo sapiens
Source: Harmonizome dataset CTD Gene-Disease Associations
Set type: disease
Association: gene-disease associations by manual literature curation
Measurement: association by literature curation

Genes (1581):
STRA6, EDN1, NOS2, FGF8, ANKS6, FOXC2, IER3, MMP2, CYP1B1, CDKN1A, BAX, CCND1, ABCC3, DDIT3, FADS2, STAR, TP53, CDK4, NR3C1, MUC1, PPARG, TGFB1, FOS, RORA, CCL2,
MAPK3, HSPA9, BDNF, SOD2, BCL2, AGT, PHGDH, PTGS2, FGF2, EGFR, IFITM1, CAT, CASP3, CDKN1B, CCND2, CKB, HSPA5, MAPK1, IGF1R, FABP4, SLC22A4, GSTM1, PCNA, VEGFA, RELA,
GFAP, CDK2, EGR1, TNF, CEBPA, CYP2E1, IGF1, PLA2G4A, NEDD9, TKT, BBC3, SYT7, MMP9, ACACA, TIMP1, APOE, STAT1, VIM, BIRC5, NQO1, EZR, PTK2B, CEBPB, GSR, GPX3,
RO60, SLC13A3, CYP1A1, MT3, IL6, AREG, COL1A1, TNFSF10, TFF1, OLFML3, MGMT, NEFL, CCL22, CCNE1, ID2, CYCS, BCL2L1, CD44, G0S2, SOD1, APP, MFAP2, ATF2, PRL, OCLN,
COL5A2, PARP1, EVX1, COL1A2, SLC22A1, IL1A, ATF3, CDKN1C, ABCB1, HSD17B7, RGS17, IL1B, AQP3, EIF4EBP2, LYN, CREB1, THRB, ABCC1, CYP1A2, PDGFRB, CASP8, POU5F1, CTNNB1, SLC27A2, CYP3A4,
MMP1, CCN2, CASP6, SPP1, NFKBIA, CYP11A1, HSD11B2, PLAT, CFD, G6PD, NEFM, CXCL8, CLU, LRRC1, HRAS, FADS1, PNPLA3, SPHK1, TXNIP, GJA3, C1S, CAPN2, PPAT, VAT1, CCNB1,
FBLN2, NPY, JUN, RASAL1, ABCC2, TMT1A, GATA3, TH, HSPA1A, ZEB2, HSPB1, SOX11, CRYAB, LHB, PSAT1, NPM1, SLC7A5, GAP43, GSTP1, TRIB3, HMGCS1, SERPINE1, EGF, SERPINB2, SLC23A2,
TNC, CYP27A1, HMOX1, TGFB3, HMGCR, UCP2, S100A6, PSMD1, TSHB, BTG1, HMGB2, LAD1, NFE2L2, HSP90AA1, ALDH2, AKT1, PDGFRA, PPL, IFRD1, ARG2, MSMO1, UGT2B17, ITGAE, ACSL5, GSTA4,
ALB, PHLDA1, GPX1, FKBP14, WNT10A, TM6SF1, PEX3, SFRP2, MT1A, CYB5A, CDK1, HSD3B1, TAGLN, MPP7, ANGPT1, SLC39A8, IL4, GFOD1, MYH14, GSK3B, CALCA, SRC, CXCL1, MFGE8, ACHE,
FSHB, SPARC, COL4A6, MAPK8, COL6A3, CASP7, COL2A1, PF4, ATF5, WNT3A, CFTR, SLC35D1, CD36, YWHAE, FABP7, ASPHD1, H2AX, ATP2A2, AHR, REL, LEF1, MRAP, NEK4, TCF7, GADD45A,
TLR4, GLUL, ACSL4, LPIN1, TIMP3, S100A8, GALNT3, XDH, NFKB1, GPX2, CCDC106, FHDC1, THBS1, LY6D, TFRC, SLC9A3, RHOBTB3, MYOG, GADD45B, VCAM1, BMP7, PPARGC1A, COL18A1, PON2, CPNE7,
ALDH1L2, ADIPOQ, TFF2, CFLAR, DUSP1, MDM2, ADCY6, FAM107A, KRT8, IL10, GAL, ARHGAP8, CDH1, BCL6, ASS1, CYP3A5, ESR1, EDNRB, SLC2A4, HNRNPR, MYO6, EMP1, PCK2, ME1, ICAM1,
GCLC, MAOA, CYP2B6, SLC12A3, CYFIP1, FBXW2, PCBP3, IGFBP4, SLC22A7, CBS, ACTA2, SLC4A2, PLEKHF1, CYP17A1, STAT3, SNCA, BHMT, TGFBI, CD52, TTR, ACO1, IL1R2, CCNA2, IL2, GSTA2,
MAP4, KCNK1, IL10RB, KRAS, HGF, GBP1, NBL1, NFE2L1, LTBP1, TACSTD2, SPARCL1, EPHX1, ACTB, SLC30A9, PCDH8, PTP4A1, UGT1A6, ATM, FBP2, CTTN, DDR1, SCARB1, CD14, HSD17B1, ATP5F1B,
UNC5B, FN1, GDF10, PIM1, TIMP2, ARTN, FBXL7, WSCD1, DLK2, SRD5A1, MGLL, DSC2, CTSD, SLC11A2, IFI27, UQCRC1, PCSK6, CXCL5, KLF9, CXCL12, CACNA1G, IGFBP2, SHMT2, FGF10, CDK5,
SORBS1, STAT5B, AGR2, NTRK2, HES1, KLF4, BHLHE40, AR, GLDC, NOS3, OTX1, MLLT6, CCL5, WFDC2, RAC2, STAT2, SULT6B1, FOXQ1, PTN, ISLR, MANSC1, TMEM86A, SCAPER, RCHY1, HSPA12A,
FGA, LGALS1, NAMPT, DHCR7, LOXL2, ATP6V1A, GAS1, LY6E, IGFBP3, CYP19A1, ACADM, DIO2, IHH, ATP8B1, CAMK4, EIF2AK3, SLC4A4, TUBB2B, WDR19, UGGT2, BIRC3, AP1M2, RAB38, TMEM106C, CDH2,
GPX4, CALD1, ASPH, ZBTB16, INSR, IDI1, CCL17, TUBA4A, PTGIS, LHX8, KRT6A, GCH1, F2R, MLF2, GAK, MIA, PRR16, SLC16A1, CASP4, GSTT1, MAP1B, LAMB3, PDIA3, CAMK2D, NPR3,
NR2F1, RBBP4, FOXG1, PRRG4, BMP4, MKI67, NR5A1, FBLN1, DHFR, XPC, MYH10, EGR2, PRDX2, SLC3A2, DYRK3, SPRR1B, CLDN23, ARHGAP10, TMEM47, CBX6, SPSB4, JUNB, TJP1, PEBP1, MX1,
SERPING1, G6PC1, PTCH1, CAMK2B, TSC2, TNXB, GNG4, TNFSF13B, C1QTNF5, DENND2B, PLCD3, CELSR3, PDE8A, SAXO6, RANBP2, EBP, LCK, TNFSF9, BACE1, PIK3R1, CDK6, ADAMTS18, MYC, HBEGF, CASP2,
INHBB, HCLS1, NPPA, SH3YL1, CD3E, PAK6, ADAMTS2, CALR, TGFBR2, NR2F2, SLC1A4, TNFAIP3, CD40, RUNX2, PADI2, SKI, NKTR, EMILIN2, RB1, NR5A2, THY1, PML, PENK, PRKCB, RAD51,
S100A11, RASD1, NR1I2, ISCA1, GBX2, TMC5, ISOC1, APAF1, KPNA1, WLS, TNK2, SNU13, HOTAIR, CSF1R, RARA, ODC1, CYBA, IFNG, SLCO2B1, GPD1, NKX2-1, USPL1, AFAP1, TGFA, ECI1,
EGR3, WNT5A, VCAN, WFDC1, SLC25A36, LIMK2, EPSTI1, SYT12, FASN, SLC7A11, WNT4, LPL, HIF1A, ESR2, ASNS, ZEB1, SDC1, CASP9, GPR137, RGS8, RNASET2, FA2H, RASSF2, IRS1, IFNAR2,
GPR155, FAS, CLDN4, CCND3, NRIP1, E2F8, GLS, ACOX1, ACSS1, SRSF11, USP3, RAB27A, TMTC2, PIP4K2A, EPN2, WNT5B, TUSC3, LZTFL1, FOXD1, FAIM, PIR, DHRS3, COL3A1, FBN1, GATA4,
CTSK, INSIG1, CHEK2, SEC63, PCP4, SMAD5, SRRM2, PAFAH1B3, SYNPO, MMP16, MAPK9, RGS4, SLC12A2, CCL3, JADE1, HSP90B1, CST3, ROR1, SFXN4, BMPER, KCNK2, CRYAA, PTGDS, MYL9, EPCAM,
MPO, NCF1, ABCC6, ANXA4, LRP4, NUPR1, CPM, COL5A3, MFN1, EFEMP2, PDLIM3, WNT11, HEY2, CFB, CD83, MAP3K1, IRX5, SYNGR1, DCBLD2, NNAT, MRGPRF, ERBB2, KLF5, MMP7, STC2,
SOX9, CACNA1H, PDIA6, LIMCH1, PSMD8, ARHGEF2, ARL4C, SLC20A2, HGD, CCN4, KLF13, CPNE8, OSBPL1A, SELENOM, SP1, GSTM3, SLC18A2, PTHLH, ACAA2, ERBB3, CD34, IL11, GPNMB, PMVK, SLC20A1,
PLG, LYZ, MMP11, ANK2, FRMD4A, GDNF, DKK1, MYCBPAP, SPIRE2, COL4A1, SOCS2, CPD, TRIM24, STARD4, ANKRD10, NEXN, COX7B, RUNX1T1, NFIL3, COX6A1, FXYD3, RBP1, NUDT4, KITLG, IDH1,
SRPX, KNTC1, CAMK2A, GUSB, FOSL1, PGR, S100Z, KCTD12, FZD5, PLXNA2, DNAJC4, BST2, SCNN1A, KCNF1, AGPAT3, UCHL1, DLK1, EFR3A, PIWIL2, TRIM31, GPRIN1, CYP51A1, DCN, MAP3K5, ANTXR2,
PYGB, NRTN, SLC67A1, ILF3, CMPK2, TFDP2, SLC38A4, TNFRSF11A, PLD1, RET, FABP3, CP, MYH7, ACO2, KRT19, FABP5, DACT1, LSR, CDH3, SH3KBP1, PDGFC, SYNJ2, GAS7, ETFDH, PLAU,
ADAMTS12, GLIS1, SNTG1, LIMD1, TRIT1, CELF4, UTF1, ABCC4, SLC19A2, EI24, NPR1, PTPRO, NID2, EFHD1, DKK3, TCF3, RHOQ, SLCO3A1, UGT2B7, ANXA3, CYP26A1, SERPINA1, LEP, HSF1, VMP1,
EVI2A, RGCC, VGF, FRZB, NME4, HPCAL1, SEMA3C, CYP11B2, GSTA5, S100A4, EPAS1, SKAP2, LAMP3, TRAF4, B3GNT7, MFAP4, CDKN2D, SCEL, TYW2, TSPAN14, VTI1B, ZNF385B, GALNT4, TRNP1, DRC8,
WIPF3, RXRA, KDR, ELOVL6, UQCRC2, BIN1, TFAP2A, IFIH1, DICER1, COL8A1, GLI2, MTOR, ERCC1, APOA4, LDLR, GREM1, H6PD, CCL19, SPRR1A, CLDN7, AGRN, TRIM29, PSTPIP2, HOXB5, B4GALNT4,
FOXP4, CSNK1G2, NEUROG1, TESK2, GLMN, TBC1D24, KLHDC8A, TMEM130, GSTM2, PRKCA, KRT14, FTL, GLIPR1, NOX4, B2M, CITED2, MAP4K4, SPSB1, SLCO4A1, ATP2B4, STK39, GSTA3, PRDX6, BASP1, CCNC,
ANK3, PSMC3, CDA, ARHGDIB, SLC25A1, GRK5, HPGD, FDPS, PABPC1, THRA, CRP, SLC40A1, GGT1, OLAH, LSM11, PIK3R3, SLIT2, TPPP3, CXADR, ZFP90, INHA, INSC, MMP8, IL10RA, HRK,
UGGT1, FBN2, MZF1, EHBP1L1, HAPLN4, RNF44, PRRT1, YIPF3, SUCLG1, NOTCH1, EEF2, CBR1, CDKN2A, HSPA8, KRT7, H19, FZD2, PCDH7, LSP1, LAMB1, MAP3K6, GRIN2B, INHBA, BGLAP, GPAT3,
NME2, SHMT1, SPON1, GRPEL1, RAD23B, CHORDC1, HERC6, AFF3, PCDH10, PRDM16, CCNE2, BLTP3B, FAM53B, PSTPIP1, NUDT18, SEZ6, APOOL, BTBD3, CCDC85A, NARS2, GATA5, SLCO2A1, FOSB, NR4A2, GNAS,
PGD, COX5A, CDH13, APOA1, TOP2A, GDF15, LOXL1, SFTPC, PAK1, BAD, CTH, SLC22A6, TPM1, DST, HDAC2, PLS3, VHL, SULT2A1, PPP1R16B, CYB5R2, RABAC1, MAST4, PHF20, KLHL27, RASSF6,
SLC35B3, SH3RF3, COL4A4, PACRG, DLX1, TSR1, ABHD17A, DPF1, TRHDE, TPD52L1, ROCK2, TXNL1, PEX11A, ANXA6, SOX2, RAB31, CROT, SELENOW, IVNS1ABP, IRF1, HSD17B10, IER5, SORT1, GREB1, FASLG,
DYNLL1, IGFBP5, H3-3B, FUS, PDGFA, S100A9, PKP1, ISL1, NELFA, SOX17, TRIM33, RPS19, MDK, TUBGCP3, CHST8, MCL1, TM2D1, PLSCR1, OGFOD1, HYI, KCNG1, ISY1, AK2, KCNJ10, BICC1,
DEGS2, PKNOX2, PA2G4, CSNK1A1, CAPG, ELF3, USP2, LGALS3, XIAP, EPB41L2, DLD, PRSS8, IL13RA1, TNS1, MICALL1, TSPAN6, LRRN1, HOOK1, VPS29, MAN1A1, ARHGEF5, PNO1, KCNC1, RUFY2, HAPLN2,
ADPGK, NADK2, CEP350, OCRL, RBM19, FIG4, CCDC92, SART3, GUCY1B1, HSD11B1, SLC16A3, PIK3CD, CKAP2, DCLK1, LMCD1, PAICS, SRM, HSPH1, BNIP3, ROCK1, CD63, GABRA1, GRIA2, ACTG2, CSRP1,
CALB1, OGG1, PGF, PRRX2, EPDR1, RASSF7, PRKCE, CHRNA4, KLHL29, GLIS2, HAP1, KCNQ3, RASA2, TFAP4, MAP4K5, ABHD14A, CLCC1, SLC4A11, PELI2, USP47, HHEX, PSMB1, PAM, KRT5, CRABP2,
FOXA2, MCAM, MAOB, PKM, SLC71A2, RTBDN, PLA2G4D, NDC80, RARG, CYP26B1, CIDEA, GNAI2, MET, PDCD6, ABCA7, MARS2, LUC7L, EVA1A, RBM47, SLC7A10, RNF125, STON2, RASEF, KCTD1, SLC49A4,
FMN2, MRPL33, ADAM17, CDADC1, MOG, POLR3B, ACVR2A, RHOD, PPP2R3A, SFTPB, TMEM63A, E2F6, IWS1, PPP2R2C, EPB41L3, NEDD1, BCAN, KRT18, CYBB, RAC1, SLC6A6, SLC6A8, IL7R, HTRA1, JAK2,
ANXA5, CHUK, DENND2D, CGA, DNAJA3, SLC25A16, SYT5, APOB, SLC25A20, APOA2, TERT, PTMA, LRP11, TP53I11, TMX4, SLC22A17, RBMS3, COL27A1, KAZALD1, KANK4, POLI, UTP20, NHSL1, OPCML, CCNG1,
RELN, HOMER1, RUNX1, CXCL14, BIRC2, KEAP1, BID, HPRT1, IL24, CRAT, SLPI, ECE1, PAX6, PNPLA2, RAPGEF6, NMNAT1, ABCA3, SEPTIN6, GMPR, HIVEP3, SLC2A6, FAM149A, SLC22A23, SLC6A11, ZC3H13,
SPEG, GANAB, COL10A1, PTPRM, VPS13D, NFYC, HNRNPM, EYA2, FTSJ1, GAS2L1, OSR1, DCAF7, MBOAT1, CEBPG, ANGPTL4, CCN1, PSMB5, HK1, GPD2, FGF9, BCAT1, ARHGDIA, ACOT2, SOCS1, PHLDA2,
ANXA1, MAP3K8, DNM1, PHLDA3, PPARA, NACAD, PNKP, SLC46A3, HLCS, NR1I3, IL27RA, FBXO17, SLC35F2, TMEM33, SLC25A29, MYL4, CHD1, UBE2S, DENND5A, RIPOR2, CHRND, RBM15, WDR36, RASGRP2, RHOJ,
HOXB6, BICD2, RIN3, APBB1IP, NINJ2, SART1, RSPO4, SLC9A7, ADIPOR2, AGTR2, VASP, WDR27, VSTM2A, GCLM, DRD2, CYP3A7, TRH, TTK, UPP1, FGF21, ATP2B1, DECR1, IARS1, IDH3G, HSPA1B,
SLC24A3, SAMM50, TGFB2, HSBP1, SLC6A20, SLC17A8, CHFR, FUT4, MFAP3L, TBC1D1, SDCCAG8, PDZRN3, STK38L, IRAG2, TCEA2, ARIH2, GDPD1, ARHGEF6, DUT, CIRBP, FXYD6, FAT4, SDC2, ALCAM, VAMP5,
LAMC2, QKI, TRIM14, RHOBTB2, SH3PXD2A, MTF2, TEAD1, ETS2, GRIK3, TNNC2, TGIF2, BAK1, EIF4EBP1, NDRG2, DNAJC3, SLC1A5, DUSP4, ALPL, SLC6A2, PCBP4, FPR1, CKM, TGIF1, MPC2, TSPAN13,
HS6ST2, SCX, AKAP12, RNF213, HCFC1, SMC6, BZW2, NACC2, H1-3, S100A14, TRIM27, JPH1, HCRTR1, MEOX1, PGP, TOX, INSM1, NTN4, IGSF9, SPTBN2, LONP1, CSTF2, SLC25A24, RNF34, GLCE,
CCNA1, SLC31A1, MTHFD2, MGST3, ETS1, IRF7, RND3, NT5E, ACTA1, PROM1, RPSA, MMP13, LHCGR, STAT5A, SLC29A1, ARPP21, CUX2, SPTBN1, MOXD1, UGT1A1, ART4, SNAP29, NUAK1, B4GALT6, RNF144B,
CPLX2, ABCB9, CXCR4, SLC30A10, SPINT1, APCDD1, USF2, CERT1, SLC12A7, PHLDB2, ST3GAL2, LAP3, F3, CAPN6, SNCB, RCC2, SRSF7, NPHP4, ZFYVE28, XBP1, ENO1, RBP4, ISG15, SPATS1, ASB18,
SPRN, SERHL2, PRDM6, CEACAM19, E2F1, SLC49A3, ANO7, MEGF11, KPNA5, RXRB, MLLT1, FCHSD1, HEXB, MVD, GBP2, FKBP4, EPRS1, GABRP, MXD4, NSFL1C, OXR1, POU2F2, KCNA1, ABLIM3, WNT2B,
GOLM1, ST6GALNAC2, DDHD1, IGFBP1, RUFY3, TLE3, CARMIL1, GLTP, CRLF1, GLRX, MSH6, BTG2, MAPT, CHEK1, ATF4, CFL1, IFIT1, MYB, VWF, SOX4, CCT8, WAS, FABP6, TCF21, GFI1,
CLIC5, BMP2K, MCC, NR2C1, GJB3, EHD2, NDUFS2, ANO1, SMARCC1, INPP4B, TMBIM1, CPLX1, PEX19, SEC23B, DEPTOR, RERG, PLEKHA1, ELOVL7, FZR1, MEIS1, FCHSD2, ADSS1, GPT, CDR2, ELK1,
TUBB3, EFNA1, ABR, TUBB, GPAM, PSEN1, CAV1, GABRB2, LIPC, PMAIP1, FBP1, FBXO32, KCNA3, CDH22, ONECUT1, GALR2, DNASE1, HLA-DQB1, AUTS2, DIDO1, PCOLCE2, TIPARP, ART3, ADCY2, MAP2,
KLK6, PRMT2, SMAD7, TFAM, SLC19A1, PFKFB3, PFDN5, MLPH, PHF11, DDIT4, HIF3A, GALNT7, PTPRS, TSPAN5, PECAM1, PLCB1, ARC, CRYGA, FAM3A, TRIM22, IGSF21, RXRG, DLST, XRCC1, KLC1,
TOB2, SAMHD1, CNDP2, B3GNT2, SLC44A4, SGK3, DEDD, FYN, MARS1, NDUFV1, IGSF1, MDGA2, SALL1, INTS6, TRIM45, EIF4G3, HENMT1, MATK, CUL4A, FAR1, ITFG2, KCNAB1, LY6H, SOHLH1, GIPC1,
KDM2B, ITIH5, HSD17B2, SCD, CD9, ALDH8A1, AIFM1, IFI35, ZFHX4, CAPZB, GSTM5, CD24, FAM20C, STK4, ATG12, DNMT3B, IRF2, MOCOS, PCCB, SATB1, TIAL1, FGF13, BSPRY, MYO1D, RBM5,
FLI1, DEGS1, SIX1, CXCL2, FOSL2, TXN, PLPP3, PRKCD, ATP5F1C, NUP210, CD86, WIF1, IL33R, CASP1, PGAP2, PLXDC2, TIMM23, MALT1, DPT, SCLY, AHSA1, GRM2, MBD2, PLCD1, MAPK4,
INPP5A, WDR26, TACC2, BAZ1B, ASRGL1, RLIM

Link: http://ctdbase.org/detail.go?type=disease&acc=MESH:D018376
